microRNA set: glycerone-phosphate O-acyltransferase activity (GO:0016287)
Species: Mus musculus
Database: miEAA, GO Annotations indirect mature

microRNAs (2):
mmu-miR-34b-5p, mmu-miR-30e-5p
